# Dofetilide

Organism: Homo sapiens
Source: DSigDB
Evidence: approved drug, PubChem bioassay activity

Targets (9):
- AR (androgen receptor): Potency 21.1317 uM
- CYP1A2 (cytochrome P450 family 1 subfamily A member 2)
- CYP2C19 (cytochrome P450 family 2 subfamily C member 19)
- CYP2C9 (cytochrome P450 family 2 subfamily C member 9)
- CYP2D6 (cytochrome P450 family 2 subfamily D member 6 (gene/pseudogene))
- CYP3A4 (cytochrome P450 family 3 subfamily A member 4)
- KCNH2 (potassium voltage-gated channel subfamily H member 2): IC50 0.0041 uM; Ki 0.0064 uM; Ki 0.0077 uM; IC50 0.0092 uM
- MCL1 (MCL1 apoptosis regulator, BCL2 family member)
- NR3C1 (nuclear receptor subfamily 3 group C member 1): Potency 7.5624 uM; Ratio Potency (uM) 10.28 uM
